Organism: Sus scrofa
Source: Gene Ontology annotations
Aspect: molecular function
Evidence codes: IBA biological aspect of ancestor; IEA electronic annotation

Genes annotated directly (5):
- PJA2 (praja ring finger ubiquitin ligase 2): enables, IEA
- RAB13 (RAB13, member RAS oncogene family): enables, IEA
- PKIB: enables, IEA; IBA
- PKIA: enables, IEA; IBA
- PKIG: enables, IEA; IBA

Genes annotated directly: enables, IBA; IEA (4):
PRKAR2A, PRKAR1B, PRKAR1A, PRKAR2B

GO term: cAMP-dependent protein kinase inhibitor activity
Binds to and stops, prevents or reduces the activity of a cAMP-dependent protein kinase.
Identifier: GO:0004862
Parent terms: is a cAMP-dependent protein kinase regulator activity; is a protein serine/threonine kinase inhibitor activity
